Organism: Homo sapiens
Source: LncTarD

Negatively regulated targets (1):
- LNMICC (lncRNA associated with lymph node metastasis in cervical cancer): Cervical cancer, sponge, lipid metabolic process(-);cell metastasis(-); PMID 29229603, 30134946

Regulator (lncRNA or gene): miR-190 (microRNA 190a)
